# positive regulation of chondrocyte differentiation

Organism: Mus musculus
Source: Gene Ontology annotations
Aspect: biological process
Evidence codes: IBA biological aspect of ancestor; IDA direct assay; IEA electronic annotation; IGI genetic interaction; IMP mutant phenotype; ISO sequence orthology; ISS sequence or structural similarity

Any process that activates or increases the frequency, rate or extent of chondrocyte differentiation.

Genes annotated directly (19):
- Bmp6 (bone morphogenetic protein 6): involved in, ISO; IEA
- Bmpr1b (bone morphogenetic protein receptor, type 1B): involved in, ISS
- Fgf18 (fibroblast growth factor 18): acts upstream of or within, IGI with Fgfr3 (occurs in future arm mesenchyme; positively regulates chondrocyte differentiation) PMID:15781473
- Gdf5 (growth differentiation factor 5): acts upstream of or within, IGI with Trps1 PMID:18363966; IDA (positively regulates chondrocyte differentiation) PMID:9885252 | involved in, IBA; IEA; ISO
- Gdf6 (growth differentiation factor 6): involved in, ISS; IEA; ISO
- Gli3 (GLI-Kruppel family member GLI3): acts upstream of or within, IMP PMID:17328886
- Hoxa11 (homeobox A11): acts upstream of or within, IGI with Hoxd11 (occurs in radius; positively regulates chondrocyte differentiation) PMID:14668414; IGI with Hoxd11 (occurs in ulna; positively regulates chondrocyte differentiation) PMID:14668414
- Hoxd11 (homeobox D11): acts upstream of or within, IGI with Hoxa11 (occurs in radius; positively regulates chondrocyte differentiation) PMID:14668414; IGI with Hoxa11 (occurs in ulna; positively regulates chondrocyte differentiation) PMID:14668414
- Loxl2 (lysyl oxidase-like 2): involved in, IMP PMID:21071451
- Mustn1 (musculoskeletal, embryonic nuclear protein 1): acts upstream of or within, IDA PMID:19410023; IMP PMID:19410023
- Pkdcc (protein kinase domain containing, cytoplasmic): involved in, IMP PMID:19097194; IMP PMID:19465597
- Por (cytochrome p450 oxidoreductase): involved in, ISO; IEA
- Ptger1 (prostaglandin E receptor 1 (subtype EP1)): involved in, ISO; IEA
- Runx2 (runt related transcription factor 2): acts upstream of or within, IMP (occurs in humerus; positively regulates chondrocyte differentiation) PMID:10072783; IMP (occurs in forelimb digit 1 phalanx; positively regulates chondrocyte differentiation) PMID:10072783; IMP (occurs in forelimb digit 2 phalanx; positively regulates chondrocyte differentiation) PMID:10072783; IMP (occurs in forelimb digit 3 phalanx; positively regulates chondrocyte differentiation) PMID:10072783; 2 more
- Smad3 (SMAD family member 3): involved in, IMP PMID:21035443
- Sox5 (SRY (sex determining region Y)-box 5): involved in, IDA PMID:20940257; IBA; ISO
- Sox6 (SRY (sex determining region Y)-box 6): involved in, IDA PMID:20940257; IBA; ISO
- Sox9 (SRY (sex determining region Y)-box 9): involved in, IDA PMID:20940257; IMP PMID:21367821; IBA; IEA; 1 more
- Zfp219 (zinc finger protein 219): involved in, IMP PMID:20940257

Genes annotated directly: involved in, ISO (5):
- Prkg2 (protein kinase, cGMP-dependent, type II)
- Rela (Rela proto-oncogene, NFKB subunit)
- Thrb (thyroid hormone receptor beta)
- Zbtb16 (zinc finger and BTB domain containing 16)
- Ptger4 (prostaglandin E receptor 4 (subtype EP4))

Further genes annotated to more specific terms (1):
- Smad7 (SMAD family member 7)

Identifier: GO:0032332
Synonyms: up regulation of chondrocyte differentiation; up-regulation of chondrocyte differentiation; upregulation of chondrocyte differentiation
Parent terms: is a regulation of chondrocyte differentiation; is a positive regulation of cell differentiation; is a positive regulation of cartilage development
Regulates: positively regulates chondrocyte differentiation
Child terms with annotated genes: positive regulation of chondrocyte development (1)
